Disease: choriocarcinoma
Species: Danio rerio
Database: Alliance of Genome Resources disease annotations
Description: A placenta cancer that has material basis in trophoblastic cells.
Identifier: DOID:3594
Synonyms: Choriocarcinomas; chorioepithelioma
Parent terms: is a placenta cancer; is a adenocarcinoma; is a trophoblastic neoplasm
Child terms with annotated genes: placental site trophoblastic tumor (1)
Evidence codes: IEA electronic annotation

Associated genes (12):
- igf2b (insulin like growth factor 2b): implicated via orthology, IEA based on IGF2 (Hsa)
- igf2a (insulin like growth factor 2a): implicated via orthology, IEA based on IGF2 (Hsa)
- fgf8a (fibroblast growth factor 8a): marker via orthology, IEA based on FGF8 (Hsa)
- alpi.2 (alkaline phosphatase, intestinal, tandem duplicate 2): implicated via orthology, IEA based on PHO8 (Sce)
- pdgfrb (platelet-derived growth factor receptor, beta polypeptide): marker via orthology, IEA based on PDGFRB (Hsa)
- alpi.1 (alkaline phosphatase, intestinal, tandem duplicate 1): implicated via orthology, IEA based on PHO8 (Sce)
- fgf8b (fibroblast growth factor 8b): marker via orthology, IEA based on FGF8 (Hsa)
- pdgfbb (platelet derived growth factor subunit Bb): marker via orthology, IEA based on PDGFB (Hsa)
- pdgfba (platelet derived growth factor subunit Ba): marker via orthology, IEA based on PDGFB (Hsa)
- insrb (insulin receptor b): implicated via orthology, IEA based on INSR (Hsa)
- insra (insulin receptor a): implicated via orthology, IEA based on INSR (Hsa)
- alp3 (alkaline phosphatase 3): implicated via orthology, IEA based on PHO8 (Sce)

Further genes annotated to more specific terms (1):
gpc3
